CP690550
Homo sapiens, DSigDB

Evidence: kinase inhibitor profiling, Roche panel

Targets (2):
- JAK2 (Janus kinase 2): Ki 3.98107 nM
- JAK3 (Janus kinase 3): Ki 5.01187 nM
